# CTD-2192J16.11

Organism: Homo sapiens
Source: miEAA, NPInter mature

microRNAs (1):
- hsa-miR-106a-3p
